15140256-Table3
Homo sapiens, Harmonizome dataset GeneSigDB Published Gene Signatures

Study: PMID:15140256
Link: http://genesigdb.org/genesigdb/signaturedetail.jsp?signatureId=15140256-Table3
Set type: PubMedID
Association: gene-PubMedID associations by PubMedID of publication reporting gene signature
Measurement: association by data aggregation

Genes (11):
AKR1C1, CYP1A1, EGR1, FOSB, ITGAE, MTF1, NR2F1, NR4A1, PLCB2, POLR1C, SLC7A5
